Curated Gene Ontology annotations of one organism
Evidence codes: ISS sequence or structural similarity

mitochondrial inner membrane (cellular component, GO:0005743)
- MT-CYB (Cytochrome b): located in, ISS

Organism: Synaptomys borealis
